# TG(16:1(9Z)/20:3n6/18:4(6Z,9Z,12Z,15Z))

Organism: Homo sapiens
Source: Harmonizome dataset HMDB Metabolites of Enzymes
Set type: metabolite
Association: protein-metabolite associations by manual literature curation
Measurement: association by literature curation

Genes (34):
- APOA5 (apolipoprotein A5)
- MTTP (microsomal triglyceride transfer protein)
- PNLIP (pancreatic lipase)
- LIPF (lipase F, gastric type)
- MOGAT3 (monoacylglycerol O-acyltransferase 3)
- APOB (apolipoprotein B)
- LIPG (lipase G, endothelial type)
- APOA1 (apolipoprotein A1)
- P4HB (prolyl 4-hydroxylase subunit beta)
- PNPLA3 (patatin like domain 3, 1-acylglycerol-3-phosphate O-acyltransferase)
- DGAT2 (diacylglycerol O-acyltransferase 2)
- CPT1A (carnitine palmitoyltransferase 1A)
- LPL (lipoprotein lipase)
- LIPA (lipase A, lysosomal acid type)
- PLB1 (phospholipase B1)
- CETP (cholesteryl ester transfer protein)
- CEL (carboxyl ester lipase)
- DGAT1 (diacylglycerol O-acyltransferase 1)
- PNLIPRP1 (pancreatic lipase related protein 1)
- APOA4 (apolipoprotein A4)
- MOGAT1 (monoacylglycerol O-acyltransferase 1)
- PNLIPRP2 (pancreatic lipase related protein 2 (gene/pseudogene))
- APOE (apolipoprotein E)
- LIPE (lipase E, hormone sensitive type)
- LIPC (lipase C, hepatic type)
- CPT1B (carnitine palmitoyltransferase 1B)
- MOGAT2 (monoacylglycerol O-acyltransferase 2)
- PNPLA4 (patatin like domain 4, phospholipase and triacylglycerol lipase)
- CPT2 (carnitine palmitoyltransferase 2)
- APOC3 (apolipoprotein C3)
- CD36 (CD36 molecule (CD36 blood group))
- MGLL (monoglyceride lipase)
- CES1 (carboxylesterase 1)
- SLC27A1 (solute carrier family 27 member 1)

Link: http://www.hmdb.ca/metabolites/HMDB48825
